# BINETRAKIN

Organism: Homo sapiens
Source: DGIdb

Targets (5):
- DOCK10 (dedicator of cytokinesis 10): NCI
- CXCL8 (C-X-C motif chemokine ligand 8): NCI
- SLAMF6 (SLAM family member 6): NCI
- IL6 (interleukin 6): NCI
- PTGER1 (prostaglandin E receptor 1): NCI
